Transcription factor: ETV7 (ETS variant transcription factor 7) (part 1 of 2)
Species: Homo sapiens
Database: TFLink, small- and large-scale evidence

Targets (3666):
AAAS, AAK1, AANAT, AAR2, AARS2, AARSD1, AASDH, AATF, ABCB8, ABCC10, ABCC3, ABCC5, ABCF2, ABHD12, ABHD14B, ABHD17C, ABHD2, ABHD4, ABI1, ABITRAM, ABRAXAS2, ACAA1, ACAA2, ACACA, ACAD10,
ACAD11, ACAD8, ACAP2, ACAT2, ACBD5, ACCS, ACD, ACIN1, ACKR2, ACOT8, ACOX3, ACP6, ACSM3, ACTB, ACTL6A, ACTR10, ACTR2, ACTR3, ACTR3C, ACTR6, ACY1, ACYP1, ACYP2, ADAM10, ADAMTSL5,
ADAP1, ADAT1, ADAT2, ADAT3, ADCY3, ADCY7, ADD3, ADGRE5, ADISSP, ADM, ADNP, ADO, ADPGK, ADPRS, ADSS2, AFDN, AFG1L, AFG2A, AFG2B, AGBL3, AGBL5, AGK, AGL, AGPAT4, AGPAT5,
AGTRAP, AHCTF1, AHCYL2, AHI1, AHSA1, AIMP1, AIRIM, AJUBA, AK2, AK9, AKAP10, AKAP11, AKAP3, AKAP8L, AKIRIN2, AKR1A1, AKR1D1, AKT2, ALAS1, ALDH18A1, ALDH1A2, ALDH4A1, ALDH6A1, ALDOA, ALG1,
ALG10, ALG11, ALG14, ALG3, ALG6, ALG9, ALKBH2, ALKBH3, ALKBH4, ALKBH6, ALKBH7, ALKBH8, ALOX12B, ALS2, AMBRA1, AMN1, AMZ2, ANAPC1, ANAPC15, ANAPC2, ANAPC7, ANKEF1, ANKFY1, ANKHD1, ANKHD1-EIF4EBP3,
ANKIB1, ANKMY2, ANKRD11, ANKRD12, ANKRD13A, ANKRD13C, ANKRD13C-DT, ANKRD16, ANKRD17, ANKRD31, ANKRD34A, ANKRD37, ANKRD42, ANKZF1, ANLN, ANO6, ANP32E, ANXA4, AP1AR, AP1G2, AP1M2, AP1S1, AP2A1, AP2M1, AP2S1,
AP3S1, AP4M1, AP5S1, AP5Z1, APBA3, APBB2, APBB3, APH1A, APLF, APMAP, APOL2, APOL6, APOOL, APPBP2, APTX, AQR, ARAP1, ARB2A, ARF3, ARF4, ARF5, ARFIP1, ARFRP1, ARHGAP1, ARHGAP11A,
ARHGAP11B, ARHGAP26, ARHGAP32, ARHGAP5, ARHGDIG, ARHGEF1, ARHGEF28, ARHGEF37, ARHGEF38, ARHGEF7, ARID1A, ARID1B, ARID2, ARID3B, ARID4A, ARIH1, ARK2N, ARL13B, ARL14EP, ARL15, ARL3, ARL5B, ARL6IP1, ARMC1, ARMC10,
ARMH1, ARMH3, ARMH4, ARPC1A, ARPC4, ARPC4-TTLL3, ARPC5, ARPC5L, ARRDC4, ARV1, ASAH1, ASAH2B, ASB7, ASCC1, ASF1A, ASNS, ASRGL1, ASTE1, ASXL1, ATAD1, ATAD2, ATAD2B, ATAD3A, ATAD3B, ATAD5,
ATAT1, ATE1, ATF1, ATF2, ATF3, ATF6, ATF7, ATF7-NPFF, ATG101, ATG12, ATG14, ATG16L1, ATG4A, ATG4C, ATG9A, ATP10B, ATP13A4, ATP1A1, ATP2B4, ATP5F1A, ATP5F1B, ATP5IF1, ATP5MC3, ATP5MF, ATP5MF-PTCD1,
ATP5MG, ATP5MK, ATP5PB, ATP5PF, ATP5PO, ATP6V0D1, ATP6V1A, ATP6V1D, ATP6V1G1, ATP7B, ATP8A1, ATP9B, ATRIP, ATXN2L, ATXN7L3B, AURKAIP1, AVL9, AVPI1, AXDND1, AZIN2, B3GALT4, B3GAT3, B3GNT3, B9D1, B9D2,
BABAM2, BAD, BAG4, BAP18, BAZ1A, BAZ2A, BBIP1, BBOF1, BBS1, BBX, BCAS3, BCAT2, BCCIP, BCL2L12, BCL2L13, BCL2L14, BCL6, BCO1, BCS1L, BDKRB2, BDP1, BECN1, BEST1, BET1, BET1L,
BFSP1, BHLHE40, BICDL1, BIN1, BIRC3, BIRC5, BLOC1S1, BLOC1S2, BLOC1S5, BLOC1S5-TXNDC5, BLTP1, BMERB1, BMF, BMS1, BNIP3L, BOD1, BOD1L1, BOLA1, BORCS5, BORCS7, BORCS7-ASMT, BPGM, BPNT1, BPTF, BRAP,
BRAT1, BRCA1, BRD8, BRF2, BRI3, BRIX1, BRK1, BRMS1, BRMS1L, BRPF1, BRPF3, BRWD3, BSDC1, BSN, BST2, BTBD10, BTBD3, BTF3L4, BTG1, BTNL8, BTRC, BUB1B, BUB3, BUD31, BZW2,
C11orf52, C11orf65, C12orf43, C12orf57, C12orf60, C12orf76, C15orf40, C15orf62, C16orf95, C17orf100, C17orf67, C18orf21, C18orf32, C19orf33, C19orf44, C19orf48P, C19orf53, C1D, C1orf105, C1orf116, C1orf159, C1orf185, C1orf21, C1orf226, C1orf74,
C20orf96, C21orf91, C22orf23, C22orf39, C2CD4A, C2orf42, C2orf76, C2orf81, C3orf38, C5orf22, C5orf34, C6orf132, C6orf141, C6orf89, C7orf25, C8orf44, C9orf43, C9orf72, C9orf78, CA13, CAAP1, CAB39L, CABIN1, CACTIN, CACUL1,
CACYBP, CAGE1, CALCOCO1, CALM1, CALM2, CALM3, CALR3, CAMK2D, CAMSAP1, CAMTA1, CAND1, CAP1, CAPG, CAPN10, CAPN15, CAPN7, CAPNS1, CARF, CARS1, CASC3, CASD1, CASP7, CASP8, CASP9, CAST,
CATSPERD, CBR4, CBX1, CBY1, CCDC107, CCDC124, CCDC125, CCDC142, CCDC150, CCDC157, CCDC159, CCDC163, CCDC171, CCDC174, CCDC186, CCDC192, CCDC28A, CCDC28A-AS1, CCDC30, CCDC34, CCDC40, CCDC51, CCDC59, CCDC6, CCDC61,
CCDC77, CCDC86, CCDC87, CCDC90B, CCDC9B, CCHCR1, CCN5, CCND2, CCNK, CCP110, CCPG1, CCS, CCSER1, CCT2, CCT3, CCT6A, CCT6B, CCT8, CD46, CDADC1, CDC123, CDC14B, CDC20, CDC23, CDC25C,
CDC26, CDC37L1, CDC45, CDC5L, CDC6, CDCA3, CDCA4, CDCA5, CDCA8, CDH17, CDHR2, CDIPT, CDK10, CDK12, CDK13, CDK20, CDK4, CDK5RAP1, CDK7, CDK8, CDKAL1, CDKL3, CDKN1A, CDKN2A, CDKN2B,
CEBPZ, CENPA, CENPBD1P, CENPE, CENPF, CENPK, CENPN, CENPO, CENPP, CENPT, CENPU, CENPW, CEP112, CEP128, CEP162, CEP164, CEP290, CEP350, CEP41, CEP57L1, CEP89, CFAP107, CFAP119, CFAP184, CFAP20,
CFAP20DC, CFAP210, CFAP263, CFAP36, CFAP418, CFAP43, CFAP52, CFAP53, CFAP57, CFAP58, CFAP61, CFAP65, CFAP68, CFAP69, CFAP70, CFAP95, CFAP96, CFAP99, CFDP1, CFL1, CFTR, CGGBP1, CGN, CHAC1, CHCHD1,
CHCHD3, CHCHD4, CHCHD5, CHCHD7, CHD1, CHD4, CHEK2, CHLSN, CHMP1A, CHMP3, CHMP4A, CHMP4B, CHMP4C, CHPF2, CHRAC1, CHRNB1, CHTOP, CHUK, CHURC1, CHURC1-FNTB, CIAO2A, CIC, CIMIP6, CIPC, CIRBP,
CITED2, CKAP5, CKS1B, CLASP1, CLCC1, CLCN3, CLCN7, CLDN12, CLDN4, CLDN7, CLEC16A, CLHC1, CLIC1, CLIP1, CLN3, CLP1, CLPB, CLPTM1, CLPTM1L, CLRN3, CLSPN, CLSTN1, CLTA, CLTC, CMC2,
CMTR2, CNBD2, CNBP, CNEP1R1, CNIH2, CNOT1, CNOT11, CNOT2, CNOT6, CNPPD1, CNPY2, CNPY4, COA6, COASY, COG2, COG3, COG4, COG7, COG8, COMMD1, COMMD4, COMMD6, COMMD8, COMMD9, COP1,
COPA, COPB1, COPG1, COPS2, COPS3, COPS5, COPS7A, COPS7B, COPS8, COPZ1, COQ2, COQ5, COQ6, COQ8B, CORO1B, CORO7, COX10, COX14, COX16, COX6A1, COX6B1, COX6C, COX7A2, COX7A2L, COX7B,
COX7C, COX8A, COXFA4, CPAP, CPD, CPEB4, CPSF2, CPVL, CRADD, CRB3, CRBN, CREB1, CREB3, CREB3L2, CREB5, CREBL2, CREBZF, CRIPAK, CRIPT, CRNKL1, CRTC2, CRY2, CSDE1, CSKMT, CSNK1A1,
CSNK1E, CSNK1G1, CSNK1G2, CSNK1G3, CSNK2A1, CSPP1, CSRNP2, CSTF2T, CSTF3, CSTPP1, CTNNA1, CTNNBIP1, CTNND1, CTSA, CTSB, CTSC, CTU1, CUEDC2, CUL2, CUL3, CUL4A, CWC15, CWC22, CWC25, CWC27,
CWF19L1, CWF19L2, CXCL2, CXCL8, CXXC1, CYB561A3, CYB5B, CYB5D1, CYB5R5, CYC1, CYCS, CYFIP1, CYP2R1, CYP39A1, CYP46A1, CYP4F12, CYP51A1, CYREN, CYTH2, CYTIP, CZIB, DAD1, DAGLA, DALRD3, DAP3,
DAPK3, DBF4, DBI, DBNL, DBR1, DCAF13, DCAF15, DCAF16, DCAF6, DCAF7, DCK, DCLRE1A, DCTN1, DCTN2, DCTN3, DCTN5, DCUN1D4, DCUN1D5, DDB1, DDHD2, DDOST, DDR1, DDX11, DDX19A, DDX19B,
DDX23, DDX25, DDX39B, DDX41, DDX46, DDX50, DDX51, DDX56, DDX59, DDX6, DDX60L, DEDD2, DELE1, DENND4A, DENR, DERA, DERL2, DESI2, DFFA, DGAT1, DGAT2, DGCR8, DGKA, DGUOK, DHDDS,
DHFR, DHFR2, DHODH, DHPS, DHRS1, DHRS3, DHX16, DHX40, DHX57, DHX8, DIAPH3, DIS3L2, DLAT, DLD, DLL1, DLL4, DLST, DMAC2, DMWD, DNAAF10, DNAAF11, DNAAF19, DNAAF3, DNAAF4, DNAAF5,
DNAAF6, DNAH11, DNAH2, DNAH6, DNAH7, DNAI1, DNAI4, DNAI7, DNAJA3, DNAJA4, DNAJB11, DNAJB2, DNAJB4, DNAJB5, DNAJC1, DNAJC10, DNAJC13, DNAJC14, DNAJC16, DNAJC17, DNAJC18, DNAJC19, DNAJC2, DNAJC28, DNAJC7,
DNAL4, DNASE2, DNM2, DNTTIP1, DNTTIP2, DOCK4, DOHH, DPCD, DPH5, DPY19L4, DPY30, DPYSL2, DRC2, DRC3, DRC4, DRC9, DRG2, DROSHA, DSCC1, DSE, DSN1, DSTN, DSTYK, DTD1, DTL,
DTWD1, DTYMK, DUS2, DUSP10, DUSP12, DUSP16, DUSP3, DUSP6, DUT, DYNC2H1, DYNC2I1, DYNC2I2, DYNC2LI1, DYNLL1, DYNLRB2, DYNLT1, DYNLT2, DYNLT2B, DYRK1A, DYRK3, DZANK1, E2F8, E4F1, EARS2, EBNA1BP2,
ECE2, ECH1, ECT2, EDEM2, EEA1, EED, EEF1A1, EEF1AKMT1, EEF1AKMT2, EEF1AKMT4, EEF1AKMT4-ECE2, EEF1B2, EEF1E1, EEF1E1-BLOC1S5, EEF1G, EFCAB11, EFCAB12, EFCAB13, EFCAB14, EFCAB6, EFCAB7, EFHC1, EFHD1, EFL1, EFTUD2,
EGF, EHD1, EHD4, EHF, EHHADH, EHMT2, EID1, EIF1AY, EIF2AK3, EIF2AK4, EIF2B1, EIF2B3, EIF2B5, EIF2D, EIF2S1, EIF3D, EIF3E, EIF3F, EIF3H, EIF3L, EIF3M, EIF4A1, EIF4A3, EIF4G2, EIF5B,
ELAC2, ELF1, ELF3, ELL3, ELMO2, ELMOD2, ELMOD3, ELOB, ELOC, ELP1, ELP2, ELP3, EMC1, EMC3, EMC4, EMC7, EME1, EME2, EMG1, EML6, EMP1, EMSY, ENC1, ENDOV, ENO3,
ENO4, ENOX2, ENSA, ENTPD5, ENTR1, ENY2, EPAS1, EPCAM, EPG5, EPM2AIP1, EPN1, EPOR, EPRS1, EPS8, EPSTI1, ERAL1, ERAP1, ERBB3, ERC1, ERCC1, ERCC4, ERCC5, ERCC8, ERH, ERI1,
ERICH6, ERLIN1, ERMARD, ERP29, ERP44, ERVK3-1, ESCO2, ESF1, ESPL1, ESRP2, ESRRA, ESS2, ESYT1, ESYT2, ETFA, ETFBKMT, ETFRF1, ETS1, ETS2, ETV1, ETV6, EVI5L, EXO1, EXO5, EXOC4,
EXOC7, EXOC8, EXOSC1, EXOSC10, EXOSC2, EXOSC3, EXOSC4, EXOSC9, EZH1, FAAP24, FAF2, FAHD2A, FAM110A, FAM117A, FAM117B, FAM120B, FAM13A, FAM161A, FAM161B, FAM168A, FAM174A, FAM177A1, FAM185A, FAM187A, FAM204A,
FAM216A, FAM219A, FAM222A, FAM222B, FAM227A, FAM227B, FAM229B, FAM32A, FAM47E, FAM53C, FAM76A, FAM91A1, FAN1, FANCC, FANCI, FASTKD1, FASTKD5, FAU, FBH1, FBXL12, FBXL13, FBXL17, FBXL18, FBXL5, FBXL9P,
FBXO22, FBXO24, FBXO33, FBXO36, FBXO38, FBXO48, FBXO9, FBXW11, FBXW2, FBXW7, FBXW9, FCHO2, FDPS, FDXACB1, FDXR, FEM1A, FERMT1, FERMT2, FERRY3, FEZ2, FGF7, FH, FHIP1B, FHIT, FIG4,
FIP1L1, FIRRM, FIS1, FKBP14, FKBP1A, FKBP2, FKBP9, FKBPL, FKTN, FLAD1, FLCN, FMN1, FNBP4, FNDC3A, FNTA, FNTB, FOS, FOSB, FOXA3, FOXD1, FOXJ1, FOXN3, FOXO6, FOXRED1, FOXRED2,
FRAT1, FRK, FRMD4B, FRMD5, FRYL, FSIP1, FSTL4, FTO, FUBP1, FUS, FXR1, FXYD3, FZD9, FZR1, G3BP2, G6PC3, GAB1, GABARAPL2, GABPA, GADD45B, GADD45GIP1, GAK, GALC, GALK2, GALM,
GALNS, GALNT8, GALT, GANC, GAPDH, GAR1, GARNL3, GART, GAS2, GATA2, GATAD2A, GATAD2B, GATC, GATM, GBA1, GBF1, GCC1, GCDH, GCNT3, GDAP2, GDF9, GDPGP1, GEMIN2, GEMIN6, GET3,
GFI1B, GFM1, GFM2, GFOD2, GFUS, GGA3, GGNBP2, GINS3, GIPC2, GIT2, GK5, GLA, GLCCI1, GLCE, GLI1, GLMN, GLMP, GLOD4, GLRX, GLRX2, GLRX5, GLT8D1, GLUL, GLYCTK, GMDS,
GMPR2, GNA12, GNAL, GNB2, GNG5, GNL1, GNL3, GNPDA1, GOLGA2, GOLGA3, GOLGA7, GOLGB1, GOLM2, GOLPH3, GOLPH3L, GOLT1B, GON4L, GON7, GOPC, GOSR1, GPA33, GPALPP1, GPAM, GPATCH2, GPATCH8,
GPI, GPKOW, GPN3, GPNMB, GPR107, GPR137, GPR160, GPR19, GPR35, GPRC5A, GPSM3, GPT2, GRAMD2B, GRHL2, GRK3, GRK4, GRK5, GRK6, GRN, GRWD1, GSDMD, GSPT1, GSS, GSTA4, GSTM4,
GSTP1, GSTZ1, GTF2A1, GTF2A2, GTF2B, GTF2E2, GTF2F1, GTF2F2, GTF2H1, GTF2H3, GTF2H4, GTF2I, GTF3A, GTF3C2, GTF3C3, GTF3C5, GTF3C6, GTPBP1, GTPBP10, GTPBP2, GTPBP3, GTPBP8, GUCD1, GYS1, GZF1,
H2AC11, H2AC12, H2AX, H2AZ2, H2BC11, H2BC12, H2BC13, H2BC15, H2BC9, H3-3A, H3C1, H4C1, HACE1, HARS1, HARS2, HAUS2, HAUS6, HAX1, HBP1, HCFC1R1, HDAC9, HDGF, HDGFL2, HDLBP, HEATR1,
HEBP2, HEG1, HELLS, HELQ, HEMK2, HEPH, HERC3, HEXA, HEXB, HEXIM1, HGH1, HIBCH, HIF1A, HIF1AN, HIKESHI, HINFP, HINT3, HIPK1, HIRA, HJURP, HMBOX1, HMCES, HMG20A, HMGB1, HMGCL,
HMGCS1, HMGN2, HMOX1, HMOX2, HNF4A, HNMT, HNRNPA0, HNRNPC, HNRNPD, HNRNPH2, HNRNPK, HNRNPL, HOMER2, HOXA10, HOXA13, HOXA3, HOXB3, HOXB4, HOXB6, HOXB8, HOXC6, HPGD, HPS5, HRAS, HRH1,
HROB, HS2ST1, HSCB, HSD11B1L, HSD11B2, HSD17B2, HSD17B4, HSD17B6, HSP90AB1, HSP90B1, HSPA13, HSPB6, HSPBP1, HTD2, HYAL2, HYKK, ICA1L, ID1, ID2, IDH1, IDH3B, IER3, IER5, IFNAR1, IFRD1,
IFRD2, IFT122, IFT140, IFT172, IFT20, IFT22, IFT27, IFT38, IFT46, IFT52, IFT54, IFT56, IFT57, IFT70A, IFT70B, IFT74, IFT81, IFTAP, IGF2BP3, IGFL4, IK, IL15, IL1R2, ILF2, ILF3,
IMMT, INCENP, ING1, ING3, ING4, ING5, INKA2, INO80, INO80B, INO80B-WBP1, INTS1, INTS2, INTS4, INTS5, INTS6, INTS8, INTS9, INTU, INVS, IP6K1, IP6K2, IPO13, IPO4, IQCC, IQCE,
IQGAP2, IQUB, IRAK1BP1, IREB2, IRF1, IRF2, IRF2BP1, IRF2BPL, IRF3, ISCA1, ISOC2, ITGA7, ITGB3BP, ITGB5, ITPA, ITPR1, ITPRIP, IVD, JAGN1, JKAMP, JMJD8, JMY, JOSD2, JPT1, JTB,
JUN, JUND, JUP, KARS1, KAT14, KAT6A, KAT6B, KAT7, KAT8, KATNBL1, KAZN, KBTBD4, KBTBD6, KBTBD7, KBTBD8, KCNA6, KCNC3, KCNG3, KCNK1, KCTD10, KCTD13, KCTD15, KCTD20, KCTD21, KCTD5,
KCTD7, KDM1A, KDM1B, KDM2A, KDM4B, KDM4D, KDM5A, KDM7A, KHSRP, KIAA0586, KIAA0753, KIAA0825, KIAA1143, KIAA1191, KIF14, KIF15, KIF18A, KIF1B, KIF20A, KIF23, KIF2A, KIF3A, KIF9, KIFBP, KLC4,
KLHDC10, KLHDC4, KLHDC9, KLHL18, KLHL23, KLHL28, KLK10, KLRG1, KMT5A, KMT5C, KNL1, KNSTRN, KNTC1, KPNA3, KPNA6, KPNB1, KRIT1, KRR1, KRT18, KRT7, KRT8, KRT80, KTI12, KYAT3, L3HYPDH,
L3MBTL2, LACTB, LAMA3, LAMB3, LAMP1, LAMTOR2, LARP1B, LARS1, LARS2, LBHD1, LBX2, LCA5L, LCLAT1, LCMT1, LCOR, LCORL, LDAH, LDB1, LDHA, LDHB, LDLR, LEMD2, LEMD3, LENG1, LENG8,
LETM1, LETM2, LGR4, LIG1, LIMA1, LIN37, LIN52, LIN54, LIN9, LINS1, LIPT1, LMAN2L, LMBRD1, LMLN, LMNA, LMO7, LMTK2, LNP1, LNPEP, LONP1, LPIN2, LRBA, LRCH4, LRGUK, LRP10,
LRP2BP, LRP6, LRPPRC, LRR1, LRRC23, LRRC28, LRRC31, LRRC41, LRRC46, LRRC47, LRRC49, LRRC56, LRRC57, LRRC58, LRRC61, LRRC74B, LRSAM1, LRWD1, LSM1, LSM5, LSM6, LSM8, LTA4H, LTB4R2, LTN1,
LYRM2, LYSMD1, LZIC, LZTFL1, LZTR1, LZTS2, M6PR, MAB21L3, MACROD1, MAD2L1BP, MAF1, MAFA, MAFK, MAGOHB, MAK16, MALSU1, MAML1, MAML3, MAMSTR, MAN1B1, MAN2A1, MANBA, MANBAL, MAP1A, MAP2K1,
MAP2K3, MAP2K5, MAP2K6, MAP3K11, MAP3K12, MAP3K13, MAP3K14, MAP3K3, MAP3K7, MAP4, MAPK10, MAPK14, MAPK6, MAPK7, MAPK8IP3, MAPKAP1, MAPKBP1, MAPRE2, MAPRE3, MARCHF6, MARCHF8, MARK2, MARS1, MASP2, MAT2A,
MAT2B, MATCAP2, MATR3, MAU2, MAVS, MAX, MAZ, MBD1, MBD4, MBD5, MBLAC1, MBP, MBTD1, MCAT, MCCC2, MCM3, MCM3AP, MCM7, MCM8, MCOLN1, MCRS1, MCTS1, MDGA1, MDH1, MDH2,
MDP1, ME1, ME2, MEAK7, MECOM, MED1, MED10, MED11, MED15, MED18, MED22, MED24, MED29, MED31, MED4, MED6, MEF2A, MEF2C, MEGF11, MEIS2, MEN1, MEPCE, MERTK, MEST, METRNL,
METTL13, METTL14, METTL15, METTL17, METTL18, METTL25, METTL2A, METTL2B, METTL3, MFAP1, MFF, MFN1, MFN2, MFSD1, MFSD12, MGAM2, MGAT1, MGAT4B, MGME1, MGRN1, MGST2, MIB2, MICALL1, MICOS10, MICOS10-NBL1,
MICOS13, MICU1, MICU2, MIDEAS, MIEF2, MIER1, MINDY1, MINPP1, MIPEP, MIS12, MIS18A, MIS18BP1, MITF, MIX23, MKKS, MKRN2, MKS1, MLEC, MLH1, MLKL, MLLT3, MMACHC, MMS22L, MNAT1, MNS1,
MOK, MON1A, MON2, MORC2, MORN1, MORN2, MORN3, MORN4, MORN5, MOSPD3, MOV10, MPC2, MPHOSPH9, MPLKIP, MPPE1, MPV17L2, MPZL3, MRM2, MRM3, MRNIP, MROH8, MRPL10, MRPL11, MRPL13, MRPL17,
MRPL19, MRPL2, MRPL22, MRPL24, MRPL27, MRPL3, MRPL32, MRPL33, MRPL37, MRPL39, MRPL4, MRPL43, MRPL44, MRPL46, MRPL49, MRPL51, MRPL53, MRPL54, MRPL55, MRPL57, MRPL9, MRPS11, MRPS12, MRPS14, MRPS18A,
MRPS18B, MRPS18C, MRPS21, MRPS22, MRPS25, MRPS28, MRPS30, MRPS33, MRPS34, MRPS7, MRRF, MRTFA, MRTO4, MS4A8, MSANTD4, MSL1, MSL2, MST1, MSX2, MTAP, MTBP, MTERF1, MTERF3, MTF2, MTFMT,
MTHFD2L, MTHFSD, MTLN, MTMR11, MTMR12, MTMR14, MTMR4, MTMR9, MTO1, MTOR, MTRF1, MTRF1L, MTRFR, MTTP, MTX1, MUC1, MUL1, MUS81, MVB12A, MVK, MXD1, MYBPC1, MYCBP, MYCL, MYG1,
MYL11, MYL6, MYLIP, MYNN, MYO10, MYO15B, MYOF, MZF1, MZT2A, MZT2B, NAA38, NAA40, NAA50, NABP2, NACA, NACAD, NAF1, NAGA, NAGK, NAGLU, NAGPA, NAIF1, NANP, NAPA, NAPB
